GO0060555 induction of necroptosis by extracellular signals
Rattus norvegicus, miEAA, miRWalk GO mature

microRNAs (1):
rno-miR-21-5p
